Gene set: lipid transport (GO:0006869)
Species: Drosophila melanogaster
Database: FlyEnrichr library GO Biological Process 2018
Set type: genes annotated to a Gene Ontology biological process

Genes (32):
Npc2f, CG6565, CG8908, Npc2g, Lsd-2, prel, Npc2b, Lsd-1, CG42816, slmo, CG1494, cert, halo, CG1801, ScpX, Fatp2, klar, Npc2e, apolpp, Npc2d, Npc2a, Npc2c, Orp8, ldd, Npc2h,
CG43672, CG30392, rdgB, CG31213, CG6052, CG6299, Apoltp
